GO term: glycolytic process
Species: Mus musculus
Database: Gene Ontology annotations
Description: The chemical reactions and pathways resulting in the breakdown of a carbohydrate into pyruvate, with the concomitant production of a small amount of ATP and the reduction of NAD(P) to NAD(P)H. Glycolysis begins with the metabolism of a carbohydrate to generate products that can enter the pathway and ends with the production of pyruvate. Pyruvate may be converted to acetyl-coenzyme A, ethanol, lactate, or other small molecules.
Identifier: GO:0006096
Parent terms: is a pyruvate metabolic process; is a generation of precursor metabolites and energy; is a carbohydrate catabolic process; is a pyridine nucleotide catabolic process; is a ADP catabolic process; is a ATP metabolic process; is a nicotinamide nucleotide metabolic process; part of aerobic respiration
Child terms with annotated genes: glycolytic process through fructose-6-phosphate (28); glycolytic process through fructose-1-phosphate (3)
Aspect: biological process
Evidence codes: IBA biological aspect of ancestor; IC inferred by curator; IDA direct assay; IEA electronic annotation; IGI genetic interaction; IMP mutant phenotype; ISO sequence orthology; ISS sequence or structural similarity; NAS non-traceable author statement; TAS traceable author statement

Genes annotated directly (38):
- Adpgk (ADP-dependent glucokinase): involved in, IEA
- Aldoa (aldolase A, fructose-bisphosphate): involved in, IEA; ISS; IBA; ISO
- Aldoart2 (aldolase 1 A, retrogene 2): involved in, IEA
- Aldob (aldolase B, fructose-bisphosphate): involved in, IEA; ISS; IBA; ISO
- Bpgm (2,3-bisphosphoglycerate mutase): involved in, IMP PMID:32966787; IEA
- Col6a1 (collagen, type VI, alpha 1): acts upstream of or within, IMP PMID:23437220
- Eno1 (enolase 1, alpha non-neuron): involved in, IDA PMID:23446454; IEA; IBA
- Eno3 (enolase 3, beta muscle): involved in, IEA; IBA; ISS PMID:22087329
- Eno4 (enolase 4): acts upstream of or within, IMP (occurs in sperm) PMID:23446454 | involved in, IEA; IBA
- Enpp1 (ectonucleotide pyrophosphatase/phosphodiesterase 1): involved in, IMP (occurs in plasma cell) PMID:29259245
- Fabp1 (fatty acid binding protein 1, liver): acts upstream of or within, IGI with Mttp PMID:38417694
- Fkrp (fukutin related protein): acts upstream of or within, IDA PMID:31296900
- Gapdh (glyceraldehyde-3-phosphate dehydrogenase): involved in, IBA; IEA
- Gapdhrt (glyceraldehyde-3-phosphate dehydrogenase, retrotransposed): involved in, IBA; IEA
- Gapdhrt2 (glyceraldehyde-3-phosphate dehydrogenase, retrotransposed 2): involved in, IBA; IEA
- Gapdhs (glyceraldehyde-3-phosphate dehydrogenase, spermatogenic): acts upstream of or within, IMP (occurs in sperm) PMID:15546993; IMP (occurs in sperm) PMID:19759366 | involved in, IBA; IEA
- Gck (glucokinase): involved in, IEA; IBA; ISO
- Gpi1 (glucose-6-phosphate isomerase 1): acts upstream of or within, IDA PMID:15665293; IMP (occurs in erythrocyte) PMID:8417789 | involved in, IEA; IBA
- Hk1 (hexokinase 1): acts upstream of or within, TAS PMID:12420306 | involved in, IEA; IBA; ISO
- Hspa12a (heat shock protein family A (Hsp70) member 12A): acts upstream of or within, IMP (occurs in hippocampal neuron) PMID:37580315
- Lipa (lipase A, lysosomal acid type): acts upstream of or within, IMP PMID:25807535
- Mfsd8 (major facilitator superfamily domain containing 8): acts upstream of or within, IMP PMID:35087090
- Mttp (microsomal triglyceride transfer protein): acts upstream of or within, IGI with Fabp1 PMID:38417694
- Pfkfb1 (6-phosphofructo-2-kinase/fructose-2,6-biphosphatase 1): involved in, NAS PMID:15581487
- Pfkfb2 (6-phosphofructo-2-kinase/fructose-2,6-biphosphatase 2): involved in, NAS PMID:15581487; ISS; ISO
- Pfkfb3 (6-phosphofructo-2-kinase/fructose-2,6-biphosphatase 3): acts upstream of or within, IMP PMID:35087090
- Pfkfb4 (6-phosphofructo-2-kinase/fructose-2,6-biphosphatase 4): involved in, NAS PMID:15581487
- Pfkl (phosphofructokinase, liver, B-type): involved in, IEA; ISO
- Pfkm (phosphofructokinase, muscle): involved in, NAS PMID:24817713; IEA; ISO
- Pfkp (phosphofructokinase, platelet): involved in, IEA; ISO
- Pgam1 (phosphoglycerate mutase 1): involved in, IEA
- Pgam2 (phosphoglycerate mutase 2): acts upstream of or within, IDA PMID:15665293 | involved in, IEA; ISO
- Pgk1 (phosphoglycerate kinase 1): acts upstream of or within, IDA PMID:15665293 | involved in, IEA; IBA; ISO
- Pgk2 (phosphoglycerate kinase 2): acts upstream of or within, IMP (occurs in sperm) PMID:19759366; IC PMID:2823118 | involved in, IEA; IBA
- Pklr (pyruvate kinase liver and red blood cell): involved in, IDA (occurs in hepatocyte) PMID:7295297; NAS PMID:23270483; IEA; IBA; 1 more
- Pkm (pyruvate kinase, muscle): acts upstream of or within, IDA PMID:7262549; IDA PMID:7295297 | involved in, IDA PMID:7262549; IEA; IBA; ISO
- Tpi1 (triosephosphate isomerase 1): acts upstream of or within, IC (occurs in blood) PMID:15155459 | involved in, IEA; IBA
- Ucp2 (uncoupling protein 2 (mitochondrial, proton carrier)): involved in, ISS; IEA; ISO

Genes annotated directly: involved in, IEA; IBA (5):
- Aldoc (aldolase C, fructose-bisphosphate)
- Eno2 (enolase 2, gamma neuronal)
- Hk2 (hexokinase 2)
- Hk3 (hexokinase 3)
- Hkdc1 (hexokinase domain containing 1)

Genes annotated directly: acts upstream of or within, ISO (5):
- Ep300 (E1A binding protein p300)
- Sirt6 (sirtuin 6)
- Xpo4 (exportin 4)
- Ran (RAN, member RAS oncogene family)
- Rasl2-9 (RAS-like, family 2, locus 9)

Complexes and other annotated entities (6):
- 6-phosphofructokinase, M4 homotetramer: involved in, NAS PMID:24817713
- 6-phosphofructo-2-kinase/fructose-2,6-biphosphatase 4 complex: involved in, NAS PMID:15581487
- 6-phosphofructo-2-kinase/fructose-2,6-biphosphatase 1 complex: involved in, NAS PMID:15581487
- PKL pyruvate kinase complex: involved in, NAS PMID:23270483
- 6-phosphofructo-2-kinase/fructose-2,6-biphosphatase 2 complex: involved in, NAS PMID:15581487
- 6-phosphofructo-2-kinase/fructose-2,6-biphosphatase 3 complex: involved in, NAS PMID:15581487

Further genes annotated to more specific terms (11):
- Bcl2l13 (BCL2 like 13)
- Foxk1 (forkhead box K1)
- Foxk2 (forkhead box K2)
- Gale (galactose-4-epimerase, UDP)
- Galk1 (galactokinase 1)
- Galt (galactose-1-phosphate uridyl transferase)
- Gpr87 (G protein-coupled receptor 87)
- Khk (ketohexokinase)
- Mpi (mannose phosphate isomerase)
- Tkfc (triokinase, FMN cyclase)
- Yap1 (yes-associated protein 1)
